# diol metabolic process

Organism: Homo sapiens
Source: Harmonizome dataset GO Biological Process Annotations 2023
Set type: biological process
Association: gene-biological process associations from curated gene annotations
Measurement: association by literature curation

The chemical reactions and pathways involving a diol, a compound that contains two hydroxy groups, generally assumed to be, but not necessarily, alcoholic. (Gene Ontology, GO_0034311)

Genes (11):
ASAH2, DEGS2, NAAA, PLPP1, PLPP2, PLPP3, PRKG2, SGPP1, SGPP2, SPHK1, SPHK2

Link: http://amigo.geneontology.org/amigo/term/GO_0034311
